Lysine catabolism
Homo sapiens, Harmonizome dataset Reactome Pathways 2014

The chemical reactions and pathways resulting in the breakdown of lysine, 2,6-diaminohexanoic acid. (Gene Ontology, GO_0006554)

Link: http://www.reactome.org/PathwayBrowser/#/R-HSA-71064
Set type: pathway

Genes (8):
SLC25A21 GCDH AASS OGDH DLST DLD ALDH7A1 AADAT
